Organism: Homo sapiens
Source: Harmonizome dataset Pathway Commons Protein-Protein Interactions
Set type: interacting protein
Association: protein-protein associations from low-throughput or high-throughput protein-protein interaction data
Measurement: association by data aggregation

Genes (44):
ATXN1, CANX, CAPN3, CD2BP2, CPLX1, CUL1, DCPH1, DSTN, ECT2, GPD1, GRB2, IGBP1, KCNA10, KIF1B, KLHL41, PSMA1, PSMA2, PSMA3, PSMA4, PSMA5, PSMA6, PSMA7, PSMB1, PSMB10, PSMB2,
PSMB3, PSMB4, PSMB5, PSMB6, PSMB7, PSMB8, PSMB9, PSMG1, PSMG2, PYGM, RBM5, SEM1, SSR4, TTN, UBC, UBE2A, UBE2V1, VCL, VCP

Set: POMP
proteasome maturation protein. The protein encoded by this gene is a molecular chaperone that binds 20S preproteasome components and is essential for 20S proteasome formation. The 20S proteasome is the proteolytically active component of the 26S proteasome complex. The encoded protein is degraded before the maturation of the 20S proteasome is complete. A variant in the 5' UTR of this gene has been associated with KLICK syndrome, a rare skin disorder.[provided by RefSeq, Aug 2010] (NCBI Entrez Gene Database, 51371)
Link: http://www.ncbi.nlm.nih.gov/gene/51371
